Organism: Mus musculus
Source: UniBind robust binding sites (part 2 of 4)
Method: ChIP-seq peaks with a well-placed motif match, within 1000 bases of a transcription start site; from most of the collection's experiments

Genes with a site, most supported first, continued:
1700016H13Rik, Gm43333, Spp1, Gm42793, Lrrc8b, Gtpbp6, Fbrsl1, 1700034G24Rik, Ssh1, Ankrd13a, 4930515G01Rik, Sppl3, ENSMUSG00000081282, Pxn, Gcn1, Taok3, Wsb2, Rfc5, ENSMUSG00000086075, Rpl6, Gm26205, Hectd4, Trafd1, Gm42020, Atxn2,
Tctn1, Atp2a2, Orai1, ENSMUSG00000106555, Gm43412, Gm38102, AI480526, 4932422M17Rik, Gm15747, Ccdc62, Tmed2, Ddx55, Scarb1, Slc15a4, Gm43474, Mrps17, Psph, Cct6a, Rabgef1, Gtf2ird2, Cldn4, Bud23, Dnajc30, Tbl2, Ccl26,
Rasa4, Polr2j, Alkbh4, Prkrip1, Serpine1, Pop7, 9130604C24Rik, Tfr2, Mospd3, ENSMUSG00000105408, Nyap1, Mepce, Sun1, Micall2, Mafk, Tmem184a, Psmg3, Gm26938, Rnf216, Zfp12, Bri3, Tmem130, Trrap, Pdap1, Bud31,
Cyp3a25, ENSMUSG00000104895, Cyp3a59, Gm43625, Pomp, Katnal1, Gm15408, Gm43332, B3glct, Brca2, ENSMUSG00000107387, Pdk4, Coxfa4, Tes, Gm15473, St7, ENSMUSG00000098525, ENSMUSG00000098567, ENSMUSG00000098874, Wasl, Impdh1, Hilpda, Ahcyl2, Chchd3, Gm13857,
Gm13860, Gm23010, Ndufb2, Gm16272, Mrps33, Ssbp1, Tmem139, Zyx, 2010310C07Rik, Zfp862-ps, Aoc1, Tra2a, ENSMUSG00000108081, Mturn, Gm28402, Herc6, Gprin3, Gm44052, Serbp1, Rpia, Krcc1, Mir8112, Rmnd5a, Gm44172, Rnf103,
Vamp5, Suclg1, Mogs, Wbp1, Rtkn, Bola3, Spr, Cct7, Pradc1, Nat8f4, Timcc, Tia1, Gm44386, Tpra1, Gm44105, Xpc, Lsm3, Gm45218, ENSMUSG00000108784, Gm44249, ENSMUSG00000045095, Foxp1, Itpr1, Gm44101, Bhlhe40,
0610040F04Rik, Arl8b, Gm44193, Mtmr14, Cidec, Creld1, Tmcc1, Bms1, Rad52, ENSMUSG00000097831, Bcl2l13, Bid, Iqsec3, M6pr, Gm16556, Tpi1, Plekhg6, Tigar, Cracr2a, Mir7233, Clec2d, Gabarapl1, ENSMUSG00000097675, Etv6, ENSMUSG00000107728,
Borcs5, Gpr19, 2810454H06Rik, Lockd, Cmas, Ergic2, 4732416N19Rik, Caprin2, Tmc4, Eps8l1, Tmem86b, Kmt5c, Tmem238, Epn1, Zfp787, Gm45841, Gm36371, Rps5, Napa, Ppp5c, Rtn2, Ercc1, Ppp1r13l, Ercc2, Gemin7,
Relb, Clptm1, Apoc2, Apoc4, Apoc2l, Cblc, Ceacam20, Plaur, Irgq, Gm53033, Mir7048, Megf8, 4732471J01Rik, Ceacam1, Erich4, Cyp2s1, Gm46015, Gm23921, Snrpa, Actmap, Sptbn4, Blvrb, Prx, ENSMUSG00000087371, Map3k10,
Zfp59, Psmc4, Samd4b, Hnrnpl, Gm44702, Lgals4, Kcnk6, Sipa1l3, ENSMUSG00000109049, Aplp1, Kmt2b, Mir3569, Tmem147, Tmem147os, Gm12779, Rhpn2, Slc7a9, ENSMUSG00000097509, Nudt19, Gm30684, Ccne1, Pop4, Gm28453, AW146154, Gm20449,
Atf5, ENSMUSG00000074141, Nup62, Akt1s1, Tbc1d17, Mir707, Ptov1, Ap2a1, Nosip, Prrg2, Slc6a16, Trpm4, ENSMUSG00000076036, Nucb1, 0610005C13Rik, Sphk2, Rpl18, Grwd1, ENSMUSG00000110020, Gtf2h1, Hps5, Svip, Cyfip1, Klf13, Gm44627,
Mtmr10, Gm45212, Gm44752, Lrrk1, Mef2a, Fam169b, Gm44946, Chaserr, Det1, ENSMUSG00000108791, Aen, Abhd2, ENSMUSG00000108387, Pex11a, Wdr93, ENSMUSG00000108506, Furin, Tmem135, Gm44995, Fzd4, Hikeshi, Rab30, Rsf1, Aamdc, Myo7a,
Gm44507, Lipt2, Arap1, ENSMUSG00000110239, Pgap2, Trim12a, Gm15133, Arfip2, ENSMUSG00000089847, Gm45799, Wee1, Ampd3, Plekha7, Itpripl2, Coq7, Gde1, Uqcrc2, Gm45112, Eef2k, Polr3e, Dctn5, Palb2, Kdm8, Nfatc2ip, Sult1a1,
ENSMUSG00000108760, Fbrs, Ctf2, Fbxl19, Gm45204, Stx4a, Gm21974, Vkorc1, Fus, Trim72, Gm22809, Cox6a2, Rusf1, Nsmce4a, 2310057M21Rik, Acadsb, Fam53b, Abraxas2, Dhx32, Echs1, Mtg1, Rnh1, Rassf7, Tspan4, Gm45416,
Dusp8, ENSMUSG00000109958, Lsp1, ENSMUSG00000101360, Dhcr7, Ppfia1, Pex11g, Map2k7, Gm49320, Timm44, Efnb2, ENSMUSG00000040467, Gm32540, Gm45044, Naxd, Ankrd10, Mir7238, Grtp1, ENSMUSG00000099338, 2610005L07Rik, Mrps31, Gm45453, Golga7, Gm45412, ENSMUSG00000109237,
2310008N11Rik, Ppp2cb, Ubxn8, Ppp1r3b, Gm45469, Tlr3, Cfap97, Slc25a4, Gm45253, Cdkn2aip, Spcs3, Gm45358, Clcn3, ENSMUSG00000045746, Gm16178, Ints10, Ndufa13, Yjefn3, Rex1bd, Kxd1, Ell, Ccdc124, Rpl18a, Ocel1, Slc27a1,
Zfp882, Zfp617, Rab8a, Ap1m1, Arhgap10, ENSMUSG00000097882, Prmt9, Anapc10, Abce1, Smarca5, Dnajb1, Gm26887, Zswim4, Rnaseh2a, Trir, Dhps, Itfg1, Phkb, Adcy7, Gm15890, Ciapin1, Coq9, Dok4, Ccdc102a, Adgrg1,
Kifc3, Gm31224, ENSMUSG00000110661, Got2, ENSMUSG00000110639, Ces2c, Ces2e, ENSMUSG00000110479, Ces3b, Matcap1, ENSMUSG00000110611, Fhod1, Tppp3, Ctcf, Pla2g15, Slc7a6os, Prmt7, Rpl10-ps2, Wwp2, Cog4, Sf3b3, Clec3a, Maf, Atmin, Gcsh,
Gm20694, Gan, Sdr42e1, Hsd17b2, Mlycd, Mbtps1, Cotl1, Mir7687, Mthfsd, Zfpm1, Snai3, Gm45894, Spg7, Rpl13, ENSMUSG00000064450, Chmp1a, Spata33, Afg3l1, Ccsap, Nup133, Gm45890, Taf5l, Map3k21, Birc3, Arhgap42,
Zfp317, Zfp266, Zfp846, Icam4, Fdx2, Gm49373, Pde4a, ENSMUSG00000097439, Atg4d, Dnm2, Mir199a-1, Vps26b, Ncapd3, Snx19, ENSMUSG00000111109, Tirap, Gramd1b, Hspa8, Tbcel, ENSMUSG00000111637, Cenatac, ENSMUSG00000060380, Bcl9l, Tmem25, Gm48702,
Atp5mg, Zpr1, Tex12, Dixdc1, Fdx1, Acat1, Slc35f2, Nrg4, Etfa, Imp3, Rpp25, Clk3, ENSMUSG00000097604, Islr2, Cd276, ENSMUSG00000103486, Gramd2a, Paqr5, Mir3109, Tex9, Gm44503, Dnaaf4, Tmod3, Sack1b, Gm23609,
ENSMUSG00000065037, C920006O11Rik, Gm37307, Dop1a, Zfp949, Ctsh, Gm29139, Plscr4, U2surp, Gm28424, Rnf7, ENSMUSG00000102097, Rbp1, Copb2, ENSMUSG00000051074, Msl2, Ky, Amotl2, Dnajc13, Acp3, Wdr82, Poc1a, Rpl29, Acy1, Abhd14b,
Abhd14a, ENSMUSG00000102300, Tusc2, Rnf123, Usp19, Prkar2a, Uqcrc1, Trex1, Nme6, ENSMUSG00000070282, Nbeal2, Lrrfip2, Pdcd6ip, Ubp1, Glb1, Cmtm6, Sec22c, Nktr, Higd1a, ENSMUSG00000111079, ENSMUSG00000097322, Zfp660, Zfp105, Cdcp1, Ccdc120,
Slc35a2, Hdac6, Xk, Otc, Med14, Gm14634, Usp11, Elk1, Nkap, Xiap, Mospd1, Atp11c, Gm25226, Idh3g, Ssr4, Arhgap4, ENSMUSG00000015290, Slc10a3, G6pdx, Pola1, Las1l, Pja1, Pin4, Rps4x, Abcb7,
Uprt, Chmp1b2, Tent5d, Hmgn5, 2010106E10Rik, Trmt2b, Rpl36a, Gm15012, Eif1ax, Ap1s2, Tmsb4x, Msl3, Gm15261, Hccs, Atp6v1h, Rb1cc1, ENSMUSG00000090031, Alkal1, Pcmtd1, Adhfe1, ENSMUSG00000079671, Vcpip1, Gm39590, Sgk3, Tcf24,
Gm15818, Cops5, Cspp1, Gm38223, Ncoa2, Lactb2, Ube2w, Gm38342, Ly96, Gdap1, Ogfrl1, Lmbrd1, Rab23, Gm23792, Mir6896, Ptpn18, Gm37127, Fam168b, Uggt1, Arid5a, Cnnm3, Ankrd23, Ankrd39, Sema4c, ENSMUSG00000087589,
Actr1b, Gm37506, Tmem131, Tsga10, Gm26805, Rpl31, Snord89, Gm15832, ENSMUSG00000097083, Creg2, Gm37347, Il1r1, ENSMUSG00000102676, Slc9a2, Mrps9, Gm23126, AI597479, Tgfbrap1, Poglut2, Bivm, Ercc5, Gm8307, Gm18303, Gm17767, Gm29453,
Myo1b, ENSMUSG00000099135, Gm8419, Mfsd6, Inpp1, Gm18800, Hspd1, Hspe1, Mob4, ENSMUSG00000061863, Satb2, ENSMUSG00000101151, Ppil3, Nif3l1, Ndufb3, Hycc2, Flacc1, Mpp4, Fzd7, Gm26813, Sumo1, Cyp20a1, ENSMUSG00000103215, ENSMUSG00000088973, Nrp2,
Fastkd2, Mdh1b, ENSMUSG00000086836, Klf7, Creb1, Ccnyl1, 2810408I11Rik, ENSMUSG00000102140, D630023F18Rik, Atic, Gm28818, ENSMUSG00000094655, ENSMUSG00000093956, Tmem169, Pecr, Marchf4, Smarcal1, Rpl37a, Rufy4, Gm29358, Tmbim1, Gm37931, Slc11a1, Wnt10a, Mir375,
Gm37744, Cnppd1, Retreg2, Ankzf1, Atg9a, Tuba4a, A630095N17Rik, Gm28294, Speg, Chpf, Tmem198, Farsb, Kcne4, Mrpl44, Dock10, Rhbdd1, Mff, ENSMUSG00000097564, Gm47955, ENSMUSG00000100432, ENSMUSG00000104423, Pid1, Slc16a14, Sp100, Gm17017,
A630001G21Rik, Mir8096, Cab39, Nucleolin, ENSMUSG00000073627, Ptma, Akp3, Efhd1, Efhd1os, Gigyf2, ENSMUSG00000089613, Atg16l1, Gm38365, Ugt1a9, Ugt1a7c, Gm15373, Ugt1a6b, Gm15369, Gm15368, Trpm8, Glrp1, Gm29336, Sh3bp4, ENSMUSG00000088371, ENSMUSG00000101662,
Gm28199, Lrrfip1, Ramp1, Scly, Gm19085, Hdac4, Ndufa10, Cops9, Capn10, Gpr35, Mab21l4, Mterf4, Gm28535, Farp2, Bok, Thap4, ENSMUSG00000101952, Atg4b, Dtymk, Ing5, Gin1, Ppip5k2, Gm28404, Tnfrsf11a, Zcchc2,
Gm7160, Mir3473f, Vps4b, Serpinb10, Serpinb8, ENSMUSG00000089601, Gm29454, Gm25322, Tmem177, Tmem37, Steap3, ENSMUSG00000101386, ENSMUSG00000101791, Actr3, Slc35f5, Gpr39, Gm37772, Gm37510, Gm38026, Ubxn4, Pfkfb2, Gm37084, Mapkapk2, Ikbke, ENSMUSG00000099959,
Srgap2, Fam72a, Rab7b, Rab29, Elk4, Cdk18, Gm29629, Nuak2, Sox13, Btg2, Gm38140, Chit1, Tmem183a, ENSMUSG00000101955, Ppp1r12b, Ptpn7, Gm26642, Rnpep, Ipo9, Nav1, Tmem9, Inava, Gm37799, ENSMUSG00000104509, Gm4258,
Ptprc, Gm28556, Nek7, ENSMUSG00000103152, Cfh, Uchl5, Ro60, Gm29170, Rgs2, Rgs1, ENSMUSG00000077516, Ptgs2os2, Edem3, 2810414N06Rik, Smg7, Lamc1, Gm46246, Dhx9, Gm28286, Mr1, Xpr1, Gm37648, Abl2, Tor3a, Fam20b,
Gm37731, Rabgap1l, Cenpl, Dars2, Klhl20, Prdx6, Gm37638, Vamp4, Fmo4, Sell, Nme7, Blzf1, 1700029M03Rik, Sft2d2, Tiprl, ENSMUSG00000105249, ENSMUSG00000103242, Creg1, Gm37469, Pogk, Gm37982, ENSMUSG00000088246, Aldh9a1, Pbx1, Hsd17b7,
3110045C21Rik, Sh2d1b1, Dusp12, Gm26620, Fcrlb, Gm37030, Fcgr2b, Fcgr4, Mpz, Sdhc, Tomm40l, Fcer1g, B4galt3, Usp21, Dedd, Pfdn2, Nit1, Usf1, F11r, Alyref2, ENSMUSG00000091993, ENSMUSG00000094668, Cd244a, Mir7683, Cd84,
Igsf8, Slamf9, Vsig8, Slamf8, Dusp23, Crp, Ifi207, Or10aa1, Or10aa3, ENSMUSG00000102603, Mptx1, Kmo, Gm37106, Zbtb18, Adss2, Hnrnpu, ENSMUSG00000073486, Gm38169, ENSMUSG00000104520, Itpkb, ENSMUSG00000055676, Stum, H3f3a, H3f3aos, Sde2,
Pycr2, Tmem63a, Nvl, Cnih4, Wdr26, Degs1, Trp53bp2, ENSMUSG00000073482, Capn2, Aida, Brox, Gm37986, Gm38332, Dusp10, 1700056E22Rik, Gm37800, Gm37929, Kctd3, Smyd2, Rps6kc1, Angel2, Gm38161, ENSMUSG00000088461, Gm37074, Gm37168,
Nenf, Ppp2r5a, Lpgat1, Nek2, Gm38037, Hhat, Utp25, Hsd11b1, Gm37334, ENSMUSG00000103867, Iyd, Plekhg1, Mthfd1l, Zbtb2, Gm21781, Ccdc170, Fbxo5, Gm10945, Oprm1, Ipcef1, Cnksr3, Lats1, Zc3h12d, Sash1, Adgb,
Rab32, Utrn, B230208H11Rik, Fuca2, Hivep2, Gm24343, Gm48844, Ect2l, Hebp2, Gm48546, Ifngr1, Map3k5, Rpl32l, Pde7b, Rps2-ps3, ENSMUSG00000037535, Raet1e, H60b, ENSMUSG00000097352, Tbpl1, LOC139637970, Vnn1, Taar4, Gm53002, Stx7,
Ccn2, Enpp1, Enpp3, Mir6905, Arg1, ENSMUSG00000112758, Smlr1, Gm29571, Arhgap18, Ptprk, Echdc1, ENSMUSG00000110830, Cenpw, Hint3, Ncoa7, Calhm6, Nt5dc1, ENSMUSG00000046463, ENSMUSG00000097742, Traf3ip2, Gm16364, Rev3l, Traf3ip2os1, Slc60a2a, ENSMUSG00000065870,
Snord3a, Mical1, ENSMUSG00000090708, Cep57l1, Sesn1, Foxo3, ENSMUSG00000111171, Pam16l, Cd24a, Qrsl1, Rtn4ip1, Crybg1, ENSMUSG00000075162, Gm48061, Gm5950, Prep, Ascc3, ENSMUSG00000112212, ENSMUSG00000112766, Nus1, Cep85l, Gm47641, Hsf2, 4930467K11Rik, Gcc2,
Lims1, Ccdc138, Sh3rf3, ENSMUSG00000055958, Septin10, Sowahc, P4ha1, Micu1, Dnajb12, Anapc16, Ascc1, Vsir, Tbata, Gm48074, Gm48086, Eif4ebp2, Tysnd1, Fam241b, Supv3l1, 4930507D05Rik, Ddx50, Ccar1, Pbld1, Mypn, Herc4,
ENSMUSG00000045391, Gm31763, Jmjd1c, Nrbf2, Egr2, ENSMUSG00000112619, Ipmk, ENSMUSG00000084622, Gucd1, Susd2, Cabin1, Gstt2, Mif, Smarcb1, Vpreb3, Zfp280b, Slc5a4b, Pcnt, Slx9, Itgb2, Pttg1ip, Ube2g2, Krtap12-21, Aire, Dnmt3l,
ENSMUSG00000112662, Trappc10, Agpat3, Gm47992, ENSMUSG00000064317, Mir6907, Cstb, ENSMUSG00000112623, Plpp2, Spmap2, Tpgs1, Cdc34, Bsg, Gm25794, Hcn2, Misp, Tmem259, ENSMUSG00000095615, Polr2e, Cirbp, Pwwp3a, Uqcr11, Tcf3, Rexo1, Abhd17a,
Gm29093, Csnk1g2, Mob3a, Izumo4, Zbtb7a, Pias4, Dapk3, ENSMUSG00000085779, Zfr2, Matk, ENSMUSG00000090230, Mfsd12, Dohh, Gm16104, Nfic, Gna15, Gm47697, Gna11, Hcfc2, Nfyb, Chst11, Slc41a2, Gm40723, Nopchap1, 1500009L16Rik,
Nuak1, Gm47962, ENSMUSG00000111487, ENSMUSG00000111478, Ric8b, Gm38575, Pwp1, Prdm4, Fbxo7, ENSMUSG00000097692, Hsp90b1, ENSMUSG00000092686, Ttc41, ENSMUSG00000054027, Gm48195, Igf1, Gm30073, Washc3, Gnptab, Chpt1, Slc5a8, Nr1h4, Scyl2, 1500026H17Rik, Actr6,
Tmpo, Cdk17, Elk3, Gm17745, Mir7688, Snrpf, 4933408J17Rik, Metap2, Fgd6, Vezt, Gm49628, Gm18391, Cep83, Cep83os, Gm48868, Gm48880, Cradd, Mrpl42, Ube2n, Gm47719, Gm47718, ENSMUSG00000094523, Gm34574, ENSMUSG00000111923, Gm48884,
Gm34921, LOC118567817, Gm18409, Gm19233, Csrp2, ENSMUSG00000088553, Osbpl8, ENSMUSG00000112430, Tbc1d15, Rab21, ENSMUSG00000112301, Thap2, ENSMUSG00000088397, Lyz2, ENSMUSG00000112081, Cpm, Nup107, Saxo6, Dyrk2, Gm33677, Irak3, Rassf3, ENSMUSG00000112539, ENSMUSG00000111926, Gm35696,
Gm50454, Gm35865, Sros1, Gm47582, Mirlet7i, ENSMUSG00000112237, Slc16a7, Gm47862, Ctdsp2, Cdk4, Gm23664, Pip4k2c, Dctn2, Mbd6, ENSMUSG00000092593, Arhgap9, Stat6, Rdh1, Rdh16f1, Rdh9, Rdh16, Rdh7, Ptges3, Atp5f1b, ENSMUSG00000111947,
Baz2a, Il23a, Gm23241, Cnpy2, Cs, Coq10a, Slc39a5, Nabp2, Rnf41, Gm26347, Myl6, Myl6b, Esyt1, Gm29585, Rpl41, Mir6917, Erbb3, Rps26, Suox, Rab5b, Dgka, Pym1, Mmp19, Cd63, ENSMUSG00000087111,
Drg1, Gm11945, Pla2g3, Slc35e4, Pes1, Tbc1d10a, Osm, Mtmr3, Thoc5, Gas2l1, Gm11963, Xbp1, Urgcp, Ube2d-ps, Dbnl, Ddx56, ENSMUSG00000077524, Ppia, ENSMUSG00000086839, Purb, Snora9, Snhg15, Ccm2, Gm24000, ENSMUSG00000084231,
Tns3, Upp1, Abca13, Zpbp, Ddc, Fbxo48, Eldr, Ppp3r1, Spred2, Slc1a4, ENSMUSG00000084362, Ugp2, Gm12043, ENSMUSG00000093168, Gm12057, ENSMUSG00000077621, Zrsr1, Commd1b, Cct4, ENSMUSG00000088010, Sanbr, Rel, ENSMUSG00000055010, Bcl11a, ENSMUSG00000032985,
Gm23109, Mtif2, Rps27a, Clhc1, Rtn4, Eml6, Asb3, Erlec1, Bod1, Gm12107, Stk10, Efcab9, Lcp2, Dock2, ENSMUSG00000064577, Rars1, Gabrg2, Gm12153, Ublcp1, Clint1, Lsm11, Cyfip2, Havcr2, Gm12185, Mgat1,
Rnf130, Tbc1d9b, Gm12195, Sqstm1, Canx, Phykpl, Nhp2, Rmnd5b, Sar1b, Xtbd1, Ube2b, Gm12204, Ppp2ca, ENSMUSG00000093006, Skp1, Leap2, Uqcrq, Septin8, Rad50, Mir7671, Slc22a5, Slc22a4, Pdlim4, Gm12224, Fnip1,
ENSMUSG00000086039, Cdc42se2, Lyrm7, Tnip1, Anxa6, G3bp1, Galnt10, Sap30l, Larp1, Gm12247, Cnot8, 4930438A08Rik, Zfp692, Zfp672, ENSMUSG00000087347, Lypd8, 2810021J22Rik, Zfp39, ENSMUSG00000086063, Rnf187, Trim11, 2310058D17Rik, Mrpl55, 2610507I01Rik, 2310033P09Rik,
ENSMUSG00000072898, Wnt9a, Nlrp3, Cops3, Nt5m, Rasd1, 4930412M03Rik, Rai1, Gm12265, Alkbh5, Mief2, Mir5100, Top3a, Smcr8, Shmt1, Dhrs7b, Natd1, Map2k3, Map2k3os, Aldh3a1, Ulk2, Zswim7, Ttc19, Ncor1, Ubb,
ENSMUSG00000087120, Trpv2, Snord49b, Snord49a, 2410006H16Rik, Zfp287, Fbxw10, Tvp23b, ENSMUSG00000085113, Hs3st3b1, Elac2, Zkscan6, Tmem238l, Adprm, Sco1, Gas7, Pik3r5, Myh10, Ndel1, Rpl26, Slc25a35, Rangrf, Ctc1, Aurkb, Borcs6,
9130213A22Rik, Cntrob, Trappc1, Fxr2, Mpdu1, Mir1934, Cd68, Eif4a1, Tnfsf13os, Tnfsf13, Zbtb4, Mir6924, 2810408A11Rik, Neurl4, Gps2, Eif5a, Ybx2, Ctdnep1, Elp5, ENSMUSG00000105100, Phf23, Dvl2, Asgr2, Clec10a, Slc16a13,
Gm21988, Rnasek, Arrb2, Vmo1, Psmb6, Mink1, 4930544D05Rik, Gm12319, Kif1c, Inca1, Zfp3, Scimp, Rabep1, Rpain, Nup88, Nlrp1a, Nlrp1b, Pimreg, Txndc17, 4933427D14Rik, Gm57849, Med31, 4930563E22Rik, Mybbp1a, Spns2,
Ube2g1, Ankfy1, Zzef1, Cyb5d2, Ncbp3, Tax1bp3, Emc6, Sgsm2, Hic1, Serpinf1, Wdr81, Slc43a2, ENSMUSG00000109715, Myo1c, Crk, Rph3al, Rflnb, Tmigd1, Blmh, Nsrp1, Mir423, Git1, Abhd15, Taok1, Pipox,
Phf12, Dhrs13, Dhrs13os, Fam222b, Traf4, ENSMUSG00000064540, Snord4a, Gm3948, Spag5, Pigs, Unc119, Slc46a1, Ift20, Tnfaip1, Tmem97, Lyrm9, Lgals9, Wsb1, Evi2b, ENSMUSG00000070354, Evi2a, Rab11fip4os2, Crlf3, Tefm, Adap2,
5730455P16Rik, Zfp207, ENSMUSG00000109297, Rffl, Nle1, Slfn9, Slfn2, Gm48467, ENSMUSG00000064856, Ap2b1, Ccl9, E230016K23Rik, Ccl6, Ccl3, Wfdc21, Dusp14, Aatf, Lhx1, Ggnbp2, Ca4, Appbp2, Appbp2os, Bcas3, Brip1, Brip1os,
Dhx40, Trim37, Gm11491, Rad51c, Tex14, ENSMUSG00000098641, ENSMUSG00000104896, ENSMUSG00000098925, ENSMUSG00000105115, Septin4, Mir142b, Mir142, Srsf1, Gm11508, Vezf1, Gm15892, Mrps23, Akap1, Scpep1, Gm11496, Pctp, Utp18, Mbtd1, Spag9, Ankrd40cl,
Acsf2, Mrpl27, Eme1, ENSMUSG00000081586, Ppp1r9b, Itga3, Kat7, Gm11520, Slc35b1, Gm29477, Spop, Zfp652, Phospho1, Gm11534, Snf8, Calcoco2, Mir196a-1, ENSMUSG00000075589, Sp2, Scrn2, Mrpl10, Lrrc46, Tbkbp1, Kpnb1, Mrpl45,
ENSMUSG00000085586, ENSMUSG00000093004, Pcgf2, Pip4k2b, Mir8102, Snora21, Rpl23, Plxdc1, Stac2, Fbxl20, Med1, Grb7, Zpbp2, Ormdl3, Psmd3, ENSMUSG00000085955, Gm22059, Gm12359, Casc3, Wipf2, ENSMUSG00000088485, Krt20, Krt23, Gm11939, Krtap2-4,
Krtap2-20, Krtap4-25, Eif1, Odad4, Cnp, Stat5b, Stat3, Cavin1, Atp6v0a1, Mir6928, Naglu, Coasy, Ramp2, Vps25, Coa3, Cntd1, Rpl27, Vat1, Nbr1, Tmem106a, Dusp3, Cfap97d1, Lsm12, Tmub2, Atxn7l3,
Grn, Gpatch8, Nmt1, Hexim1, Map3k14, ENSMUSG00000078635, Arhgap27, ENSMUSG00000106014, Kansl1, Gm22000, Tlk2, ENSMUSG00000099681, Tanc2, Kcnh6, Map3k3, Strada, Tcam1, Ern1, Tex2, Pecam1, Milr1, Polg2, Smurf2, ENSMUSG00000099125, Kpna2,
Mir6932, Cep112, ENSMUSG00000099630, ENSMUSG00000045065, Fam20a, Abca8b, Kcnj2, 4732490B19Rik, Cdc42ep4, Rpl38, Ttyh2, Dnai2, Cd300a, Btf3-ps13, Cd300lb, Gm11699, Cd300ld, Cd300c2, Cd300ld3, Cd300lf, Nat9, Slc38a12, Mrpl58, Kctd2, Atp5pd,
ENSMUSG00000085651, Gm25364, Gga3, Mrps7, Mif4gd, Grb2, Myo15b, Recql5os1, Recql5, Sap30bp, H3f3b, Unk, Wbp2, Trim47, Trim65, Mrpl38, Acox1, Ten1, Evpl, Ubald2, Qrich2, Prpsap1, Rhbdf2, Snord1c, Snord1b,
St6galnac2, ENSMUSG00000093083, Sec14l1, Gm16045, Tmc8, Syngr2, Gm20708, ENSMUSG00000085434, Pgs1, Cyth1, Lgals3bp, Enpp7, Gaa, Mir1932, ENSMUSG00000088670, Aatk, Tepsin, Ndufaf8, Fscn2, Slc25a10, ENSMUSG00000086929, Mcrip1, P4hb, Arhgdia, ENSMUSG00000102881,
Alyref, Anapc11, Sirt7, Mir6936, Gm17178, Rac3, Hmga1b, Dus1l, Slc16a3, Narf, Wdr45b, Gm11866, Qtgal, Rab10, Asxl2, 1110002L01Rik, Dtnb, Dnmt3aos, Itsn2, Gm3625, Gm48633, Ldah, Rhob, 5033421B08Rik, Laptm4a,
Ttc32, Rdh14, Smc6, Gen1, Rad51ap2, Cyria, Platr19, Gm4929, Slc66a3, Hpcal1, Gm48398, 1700030C10Rik, Gm21989, ENSMUSG00000116627, Cpsf3, ENSMUSG00000062352, Gm25821, Adam17, Gm49586, ENSMUSG00000113745, ENSMUSG00000113669, Trappc12, Pxdn, Gm25408, Gm48100,
Dld, Gm29542, Dus4l, Cog5, Hbp1, Pik3cg, Ccdc71l, Nampt, Sypl1, 4933406C10Rik, Gm24922, Atxn7l1, F730043M19Rik, Polr1f, ENSMUSG00000113792, Ahr, Gm48236, 9130015A21Rik, Agmo, Gm17056, Gm17024, Gm7008, Mir1938, Stxbp6, Strn3,
Gm47399, Dtd2, Gpr33, Gm47431, 1700031P21Rik, Egln3, 1700104L18Rik, Gm46328, Sptssa, ENSMUSG00000096349, ENSMUSG00000096214, Snx6, Cfl2, ENSMUSG00000113209, Psma6, Mbip, Gemin2, Rpl21-ps3, Fbxo33, Klhl28, Togaram1, Fancm, Gm47870, Rps29, ENSMUSG00000099021,
ENSMUSG00000105788, ENSMUSG00000106279, Lrr1, Mgat2, Rpl36al, Gm49383, Nemf, ENSMUSG00000099250, ENSMUSG00000105145, ENSMUSG00000105398, Arf6, ENSMUSG00000052673, Sos2, Cdkl1, ENSMUSG00000020992, Nin, Pygl, F730035M05Rik, Gm46355, ENSMUSG00000113707, Psma3, Daam1, Pcnx4, Dhrs7, Trmt5,
Slc38a6, 2210039B01Rik, Hif1a, Ppp2r5e, Mthfd1, Gm47525, ENSMUSG00000112784, Zbtb1, Zbtb25, Plekhg3, Mir5135, AI463170, Rab15, Fut8, ENSMUSG00000112150, Gm25926, Gphn, Gm48226, Arg2, Vti1b, Rdh11, Rad51b, 9430078K24Rik, Zfp36l1, ENSMUSG00000097729,
Actn1, Gm47766, Dcaf5, Susd6, Gm47941, Srsf5, ENSMUSG00000112880, Gm49654, Pcnx1, Dpf3, Rbm25, Psen1, Numb, Acot2, Acot1, Gm47943, Acot5, ENSMUSG00000113776, Mideas, Abcd4, Dlst, Acyp1, Nek9, Gm47817, Tmed10,
Gm47819, Flvcr2, Gpatch2l, Vash1, Cipc, Gstz1, Pomt2, Slirp, ENSMUSG00000079036, Gm8378, Sel1l, Galc, Gm47439, Kcnk10, Spata7, 1700064M15Rik, Nrde2, Ttc7b, Ppp4r3a, D130020L05Rik, Lgmn, Itpk1, Lyset, Moap1, Ddx24,
Serpina3a, Glrx5, ENSMUSG00000088789, ENSMUSG00000113722, Bdkrb1, Gskip, Papola, Vrk1, Hhipl1, Evl, Wars1, Wdr25, ENSMUSG00000113478, B830012L14Rik, Ppp2r5c, Gm19605, Dync1h1, Gm35558, 1700001K19Rik, Gm26912, Gm48405, Rcor1, Traf3, Cdc42bpb, Tnfaip2,
Gm48248, Coa8, Bag5, Gm15995, Gm15996, Klc1, Kif26a, Inf2, Adss1, Akt1, ENSMUSG00000103898, Crip1, Ighv1-58, Ncapg2, D430020J02Rik, Sp4, Sp8, Itgb8, Gdi2, Net1, ENSMUSG00000110055, ENSMUSG00000053499, ENSMUSG00000080562, Klf6, Gm47507,
Pfkp, Wdr37, Gm48374, Gtpbp4, Larp4b, Gm28155, Ero1b, Gpr137b, Lyst, B3galnt2, Tbce, B230303A05Rik, A530046M15Rik, Mplkip, Sugct, Stard3nl, Gm42683, Aoah, Trim27, Zkscan4, ENSMUSG00000082396, Zkscan8, H2ac13, H2bc13, H3c10,
ENSMUSG00000105014, H4c11, H2bc22, H2ac22, ENSMUSG00000106281, Prss16, H2ac12, ENSMUSG00000104608, Vmn1r-ps100, Zfp322a, ENSMUSG00000104750, H4c8, Gm11335, H2ac10, ENSMUSG00000105109, H2bc8, H2ac8, ENSMUSG00000104771, H2bc7, H2ac7, ENSMUSG00000105924, H2bc6, ENSMUSG00000080741, H1f2, H2bc3,
H2ac5-ps, H4c1, H3c1, ENSMUSG00000085603, BC005537, Aldh5a1, ENSMUSG00000086448, Mrs2, ENSMUSG00000113216, Sox4, Uqcrfs1, Dusp22, Irf4, ENSMUSG00000085620, Foxf2, 1700018A04Rik, ENSMUSG00000098266, ENSMUSG00000085770, Serpinb9, Nqo2, Gm17083, Tubb2b, Prpf4b, ENSMUSG00000113170, Eci3,
Gm40910, Gm48629, Fars2, Lyrm4, Gm47732, ENSMUSG00000114732, Riok1, Cage1, Slc35b3, ENSMUSG00000096932, Gcnt2, Rps17-ps1, ENSMUSG00000114247, Smim13, Gm48571, Gm48570, Nedd9, ENSMUSG00000114585, ENSMUSG00000100071, Hivep1, Gfod1, Cd83, Dtnbp1, Mylip, Gmpr,
ENSMUSG00000113987, Fam8a1, Nup153, Gm48325, ENSMUSG00000095214, Fam120a, Wnk2, Ninj1, Susd3, Fgd3, Iars1, LOC139441153, Cks2, Sema4d, Gm43262, Drd1, Sfxn1, Thoc3, Arl10, Higd2a, Nop16, Cltb, Rnf44, Hk3, Gm47816,
Mxd3, Rgs14, Grk6, Dok3, B4galt7, Ddx46, Txndc15, Smad5, ENSMUSG00000098328, ENSMUSG00000098614, ENSMUSG00000098732, Idnk, Gm48295, Gm48432, Qng1, Hnrnpk, Rmi1, Gm47918, ENSMUSG00000021557, Isca1, ENSMUSG00000089875, Tut7, ENSMUSG00000114354, Dapk1, Gm3325,
Gm47586, Ptch1, Slc35d2, Cdc14b, 1810034E14Rik, Prxl2c, Gm47123, Gm49230, Ctsl, Cdk20, ENSMUSG00000113696, Zfp712, ENSMUSG00000114516, Zfp759, Rsl1, Zfp458, Zfp429, Zfp874a, Gm38307, Zfp874b, Zfp58, Zfp748, 9430065F17Rik, Zfp729b, Zfp729a,
ENSMUSG00000114923, Zfp85, Srd5a1, Nsun2, D030007L05Rik, ENSMUSG00000113796, Gm36607, Gm36529, Clptm1l, Slc9a3, Zfp825, Gm49763, Cast, Spata9, Mctp1, Slf1, 2210408I21Rik, Arb2a, 9330111N05Rik, Gm4211, Gm48566, Polr3g, Mblac2, ENSMUSG00000114372, Snord138,
Zcchc9, Rasgrf2, Fam151b, Serinc5, Homer1, Jmy, Bhmt, Arsb, Gm47210, ENSMUSG00000093106, Gm47216, Scamp1, Ap3b1, Gm9776, Tbca, F2rl1, ENSMUSG00000113631, Poc5, Gm48133, Gfm2, Nsa2, Hexb, ENSMUSG00000114425, Arhgef28, Tmem171,
Fcho2, Gm35215, ENSMUSG00000114414, Ptcd2, Mrps27, ENSMUSG00000097828, Smn1, Naip1, Rad17, ENSMUSG00000052293, ENSMUSG00000078941, Cdk7, Kdg4, Ccnb1, Pik3r1, Srek1, Nln, Adamts6, Cwc27, Srek1ip1, Rnf180, ENSMUSG00000042590, Zswim6, Ercc8, Ndufaf2,
Depdc1b, ENSMUSG00000090358, Pde4d, Plk2, Gpbp1, Plpp1, Mtrex, Dhx29, Ndufs4, Mocs2, Pelo, Gm10734, Gm10732, Tmem267, 3110070M22Rik, Hmgcs1, Zbtb35, Rpp14, Pdhb, ENSMUSG00000114532, Psmd6, Il3ra, Oxsm, Gm47794, Ngly1

Transcription factor: Vdr (vitamin D (1,25-dihydroxyvitamin D3) receptor)
